protein phosphatase regulator activity
Homo sapiens, Gene Ontology annotations

Binds to and modulates the activity of a protein phosphatase.

Identifier: GO:0019888
Parent terms: is a phosphatase regulator activity
Child terms with annotated genes: protein phosphatase inhibitor activity (44); calcium-dependent protein serine/threonine phosphatase regulator activity (5); myosin phosphatase regulator activity (6); protein phosphatase activator activity (24)
Aspect: molecular function
Evidence codes: IBA biological aspect of ancestor; IDA direct assay; IEA electronic annotation; IEP expression pattern; IMP mutant phenotype; ISS sequence or structural similarity; NAS non-traceable author statement; TAS traceable author statement

Genes annotated directly (34):
- PPP2R5E (protein phosphatase 2 regulatory subunit B'epsilon): enables, TAS PMID:8703017; IEA
- EIF2AK2 (eukaryotic translation initiation factor 2 alpha kinase 2): enables, TAS PMID:10866685
- PPP6R3 (protein phosphatase 6 regulatory subunit 3): enables, IDA PMID:16769727; IBA
- PPP2R5D (protein phosphatase 2 regulatory subunit B'delta): enables, IDA PMID:24157919; TAS PMID:8703017; IEA
- ANKRD28 (ankyrin repeat domain 28): enables, IMP PMID:35512830
- PPP2R3B (protein phosphatase 2 regulatory subunit B''beta): enables, TAS PMID:10629059; ISS; IBA
- ANKLE2 (ankyrin repeat and LEM domain containing 2): enables, TAS PMID:22770216
- CDCA2 (cell division cycle associated 2): enables, IMP PMID:22801782
- PPP2R5B (protein phosphatase 2 regulatory subunit B'beta): enables, TAS PMID:8703017; IEA
- PPP2R2B (protein phosphatase 2 regulatory subunit Bbeta): enables, TAS PMID:1849734; IEA; IBA
- PPP2R3A (protein phosphatase 2 regulatory subunit B''alpha): enables, TAS PMID:8392071; IBA
- CNEP1R1 (CTD nuclear envelope phosphatase 1 regulatory subunit 1): enables, IDA PMID:22134922
- PTPA (protein phosphatase 2 phosphatase activator): enables, TAS PMID:10318862; IDA PMID:16916641
- PPP1R7 (protein phosphatase 1 regulatory subunit 7): enables, IMP PMID:22801782; TAS PMID:7498485; IBA
- PPP2R2C (protein phosphatase 2 regulatory subunit Bgamma): enables, NAS PMID:10945473; IEA; IBA
- ENSA (endosulfine alpha): enables, ISS
- PPP2R5C (protein phosphatase 2 regulatory subunit B'gamma): enables, IDA PMID:17245430; NAS PMID:8703017; IEA
- PPP4R1 (protein phosphatase 4 regulatory subunit 1): enables, NAS PMID:10026142; IBA
- PPP1R15A (protein phosphatase 1 regulatory subunit 15A): enables, IDA PMID:11564868; IDA (has input PPP1CA) PMID:12556489; IEP (has input PPP1CA) PMID:34847777; IBA; 1 more
- PPP1R15B (protein phosphatase 1 regulatory subunit 15B): enables, IEP (has input PPP1CA) PMID:34847777; IMP PMID:38159565; IBA; IEA
- PPP1R10 (protein phosphatase 1 regulatory subunit 10): enables, IDA (has input MYC; part of protein stabilization) PMID:30158517; IDA PMID:31677974; IDA PMID:33264625; IDA PMID:39603239; 1 more
- SET (SET nuclear proto-oncogene): enables, TAS PMID:11555662
- PPP1R1B (protein phosphatase 1 regulatory inhibitor subunit 1B): enables, TAS
- PPP4R2 (protein phosphatase 4 regulatory subunit 2): enables, IMP PMID:20154705; IEA; IBA
- PPP1R16B (protein phosphatase 1 regulatory subunit 16B): enables, IDA (has input PPP1CB) PMID:16263087; IDA (has input MSN) PMID:21466834; IMP PMID:26497934; IEA
- PPP6R1 (protein phosphatase 6 regulatory subunit 1): enables, IDA PMID:16769727; IBA
- PPP2R2D (protein phosphatase 2 regulatory subunit Bdelta): enables, IEA; ISS; IBA
- PPP2R1A (protein phosphatase 2 scaffold subunit Aalpha): enables, IDA PMID:33243860; IDA PMID:34004147; IBA
- IGBP1 (immunoglobulin binding protein 1): enables, IDA PMID:9647778; IBA
- PPP6R2 (protein phosphatase 6 regulatory subunit 2): enables, IDA PMID:16769727; IBA
- PPP2R5A (protein phosphatase 2 regulatory subunit B'alpha): enables, IDA PMID:24157919; TAS PMID:8703017; IEA
- PPP2R2A (protein phosphatase 2 regulatory subunit Balpha): enables, IDA PMID:1849734; TAS PMID:1849734; IEA; IBA
- SHOC2 (SHOC2 leucine rich repeat scaffold protein): enables, TAS PMID:16630891
- ARPP19 (cAMP regulated phosphoprotein 19): enables, ISS

Genes annotated directly: enables, IBA (5):
IGBP1C, PPP1R11, PPP2R1B, PPP4R4, WBP11

Genes annotated directly: enables, IEA (8):
PPP1R14B PPP1R14C PPP1R16A PPP1R3B PPP1R8 PPP4R3A PPP4R3B PPP4R3C

Further genes annotated to more specific terms (55):
AMBRA1, B3GAT3, BOD1, CABIN1, CALM1, CALM2, CALM3, CD33, CIP2A, CRY2, DMPK, GNA12, HSP90AB1, HSP90B1, IGFBP3, LGALS3, LMTK2, MGAT5, MYOZ1, PABIR1, PABIR2, PABIR3, PHACTR4, PPME1, PPP1R12A,
PPP1R12B, PPP1R12C, PPP1R14A, PPP1R14D, PPP1R17, PPP1R1A, PPP1R1C, PPP1R2, PPP1R26, PPP1R2B, PPP1R2C, PPP1R2P1, PPP1R9B, PPP3R1, PPP3R2, PRR3, PTN, RCAN1, RCAN2, RCAN3, SAG, SIRPA, SLC39A10, TIPRL, TPRN,
TRIR, VCAN, VRK3, YWHAB, YWHAE
